Organism: Homo sapiens
Source: TFLink, small- and large-scale evidence (part 3 of 3)

Targets, continued:
RASSF1, RASSF2, RASSF4, RASSF5, RASSF6, RASSF9, RAVER1, RB1CC1, RBBP4, RBBP5, RBBP6, RBBP7, RBBP8, RBCK1, RBFA, RBIS, RBL1, RBM10, RBM12, RBM15, RBM15B, RBM17, RBM18, RBM19, RBM22,
RBM25, RBM27, RBM28, RBM3, RBM33, RBM39, RBM4, RBM42, RBM45, RBM47, RBM48, RBM4B, RBM7, RBM8A, RBMX, RBP1, RBP5, RBPJ, RBPMS, RBSN, RBX1, RC3H1, RC3H2, RCAN1, RCBTB2,
RCC1, RCC1L, RCC2, RCCD1, RCE1, RCHY1, RCOR1, RCOR3, RCSD1, RDH10, RDH13, RECQL, RECQL4, RECQL5, REEP5, REG4, REL, RELA, RELB, RELCH, RELT, REM1, REM2, REPIN1, REPS1,
RER1, RERE, RERG, RESF1, REST, RETREG2, REV3L, REX1BD, REXO1, REXO2, REXO4, RFC1, RFC2, RFC3, RFFL, RFK, RFX1, RFX3, RFX5, RFXANK, RGL1, RGL2, RGL4, RGMB, RGS1,
RGS10, RGS13, RGS14, RGS16, RGS18, RGS19, RGS2, RGS20, RGS3, RGS4, RGS5, RGS6, RGS9, RHBDD3, RHBDF1, RHBDF2, RHCE, RHEB, RHEBL1, RHEX, RHNO1, RHOB, RHOC, RHOF, RHOG,
RHOH, RHOQ, RHOT1, RHOT2, RIBC1, RIC1, RICTOR, RIF1, RIGI, RIIAD1, RILP, RILPL2, RIMBP2, RIMKLA, RIMS2, RIN1, RIN2, RIN3, RING1, RINL, RINT1, RIOK2, RIOK3, RIOX1, RIOX2,
RIPK2, RIPOR1, RIPOR2, RIT1, RITA1, RLF, RLIM, RMC1, RMDN1, RMDN2, RMDN3, RMI1, RMI2, RMND5A, RMND5B, RMP64, RNASE11, RNASE4, RNASE6, RNASEH2A, RNASEH2C, RNASEK, RNASEK-C17orf49, RNASET2, RND1,
RND2, RND3, RNF10, RNF11, RNF114, RNF121, RNF122, RNF123, RNF126, RNF13, RNF135, RNF138, RNF139, RNF14, RNF141, RNF149, RNF151, RNF166, RNF168, RNF17, RNF170, RNF185, RNF186, RNF187, RNF19B,
RNF20, RNF207, RNF208, RNF213, RNF214, RNF215, RNF216, RNF225, RNF31, RNF32, RNF34, RNF38, RNF43, RNF7, RNFT1, RNFT2, RNGTT, RNH1, RNLS, RNMT, RNPC3, RNPEPL1, RNPS1, RO60, ROBO3,
ROCK2, ROM1, RP1, RP9, RPA2, RPA3, RPAIN, RPAP3, RPEL1, RPF2, RPGR, RPGRIP1L, RPH3AL, RPIA, RPL10A, RPL12, RPL13, RPL13A, RPL14, RPL17, RPL17-C18orf32, RPL18A, RPL19, RPL21, RPL22,
RPL22L1, RPL23, RPL24, RPL26, RPL26L1, RPL27, RPL27A, RPL28, RPL29, RPL3, RPL31, RPL32, RPL34, RPL35, RPL35A, RPL36, RPL36AL, RPL37, RPL37A, RPL38, RPL39, RPL39L, RPL4, RPL41, RPL5,
RPL6, RPL7, RPL7A, RPL7L1, RPL8, RPL9, RPLP0, RPLP1, RPLP2, RPN1, RPN2, RPP14, RPP21, RPP25L, RPP38, RPP40, RPRD1B, RPRM, RPS11, RPS12, RPS13, RPS14, RPS15, RPS15A, RPS16,
RPS17, RPS18, RPS19, RPS2, RPS20, RPS23, RPS24, RPS26, RPS27, RPS28, RPS29, RPS3A, RPS4X, RPS6, RPS6KA1, RPS6KA2, RPS6KB2, RPS6KC1, RPS7, RPS8, RPS9, RPSA, RPTOR, RRAGA, RRAGB,
RRAGC, RRBP1, RRM1, RRM2, RRM2B, RRN3, RRP1, RRP12, RRP15, RRP1B, RRP8, RRP9, RRS1, RSAD1, RSAD2, RSBN1, RSF1, RSL1D1, RSL24D1, RSPH14, RSPH3, RSPH6A, RSPO2, RSRC1, RSRC2,
RSRP1, RTBDN, RTEL1, RTEL1-TNFRSF6B, RTF2, RTKN, RTL3, RTL9, RTN3, RTN4, RTN4IP1, RTN4R, RTN4RL2, RTP4, RTRAF, RTTN, RUBCN, RUBCNL, RUFY1, RUFY2, RUFY3, RUFY4, RUNDC1, RUNX1, RUNX3,
RUSC1, RUSF1, RUVBL1, RUVBL2, RWDD1, RWDD3, RXFP3, RXRA, RXYLT1, RYR2, S100A1, S100A10, S100A11, S100A13, S100A2, S100A3, S100A4, S100A5, S100A7A, S100PBP, S100Z, S1PR1, S1PR2, S1PR3, SAA1,
SAAL1, SAC3D1, SACK1A, SACK1D, SACK1E, SACK1G, SACM1L, SAE1, SAFB, SAFB2, SAG, SAMD10, SAMD14, SAMD15, SAMD3, SAMD4A, SAMD4B, SAMD9, SAMM50, SAMSN1, SAP30, SAP30BP, SAR1A, SAR1B, SARAF,
SART1, SART3, SASH1, SASS6, SAT1, SAV1, SAXO2, SAXO6, SBDS, SBK1, SBNO1, SBSPON, SCAF11, SCAF4, SCAF8, SCAI, SCAMP1, SCAMP2, SCAMP4, SCAND1, SCAP, SCARA5, SCARB1, SCARB2, SCARF1,
SCEL, SCFD1, SCFD2, SCGB1C2, SCGB2B2, SCHIP1, SCIMP, SCLT1, SCMH1, SCN2A, SCN3B, SCN4A, SCN4B, SCNM1, SCNN1G, SCO1, SCO2, SCPEP1, SCRG1, SCRIB, SCRN2, SCT, SCYGR10, SCYL1, SCYL2,
SCYL3, SDAD1, SDC1, SDC3, SDCBP, SDCBP2, SDCCAG8, SDE2, SDF2, SDF2L1, SDF4, SDHA, SDHAF3, SDHB, SDHC, SDK1, SDS, SDSL, SEC11A, SEC13, SEC14L1, SEC14L5, SEC22B, SEC23B, SEC24A,
SEC24B, SEC24C, SEC24D, SEC31A, SEC61A1, SEC61A2, SEC61B, SEC62, SEC63, SECISBP2, SECISBP2L, SEL1L, SELENOF, SELENOH, SELENOK, SELENOM, SELENOW, SELL, SELPLG, SEM1, SEMA3A, SEMA3B, SEMA3C, SEMA3D, SEMA3E,
SEMA4A, SEMA4D, SEMA6A, SEMA6B, SEMA7A, SENP1, SENP2, SENP3, SENP7, SEPHS1, SEPSECS, SEPTIN1, SEPTIN11, SEPTIN2, SEPTIN5, SEPTIN6, SEPTIN7, SEPTIN9, SERBP1, SERF2, SERGEF, SERINC4, SERINC5, SERP1, SERPINB8,
SERPINE1, SERPINF1, SERPINI1, SERTAD2, SERTAD3, SESN3, SETBP1, SETD1A, SETD1B, SETD3, SETD5, SETD6, SETDB1, SETDB2, SETMAR, SEZ6, SEZ6L, SF1, SF3A1, SF3A2, SF3A3, SF3B3, SF3B5, SF3B6, SFI1,
SFMBT2, SFPQ, SFR1, SFSWAP, SFT2D1, SFT2D2, SFT2D3, SFTA2, SFTA3, SFTPA2, SFTPB, SFXN1, SGF29, SGK1, SGK3, SGMS1, SGMS2, SGO2, SGPL1, SGPP2, SGSM2, SGSM3, SGTA, SH2B1, SH2B2,
SH2B3, SH2D2A, SH2D3C, SH2D5, SH2D6, SH3BGR, SH3BGRL3, SH3BP1, SH3BP2, SH3BP5L, SH3D19, SH3GL1, SH3GLB1, SH3KBP1, SH3PXD2B, SH3RF1, SH3RF2, SH3TC1, SHC1, SHC4, SHF, SHISA3, SHISA5, SHKBP1, SHLD3,
SHMT1, SHMT2, SHOC1, SHOC2, SHQ1, SIAH1, SIAH2, SIDT1, SIDT2, SIGLEC10, SIGLECL1, SIGMAR1, SIK2, SIK3, SIKE1, SIN3A, SIN3B, SIPA1, SIPA1L1, SIPA1L3, SIRPB1, SIRPB2, SIRPG, SIRT1, SIRT4,
SIRT5, SIRT6, SIT1, SIVA1, SKA1, SKA2, SKA3, SKIC3, SKIC8, SKIDA1, SKIL, SKP1, SKP2, SLA, SLAIN1, SLAIN2, SLAMF7, SLAMF8, SLC10A2, SLC10A6, SLC10A7, SLC11A2, SLC12A1, SLC12A2, SLC12A6,
SLC12A8, SLC12A9, SLC13A2, SLC14A1, SLC14A2, SLC15A3, SLC15A4, SLC16A10, SLC16A11, SLC16A14, SLC16A3, SLC16A5, SLC16A6, SLC16A7, SLC17A5, SLC17A7, SLC18B1, SLC19A2, SLC1A1, SLC1A3, SLC1A4, SLC1A5, SLC20A1, SLC20A2, SLC22A11,
SLC22A23, SLC22A5, SLC24A1, SLC25A12, SLC25A15, SLC25A16, SLC25A19, SLC25A22, SLC25A23, SLC25A28, SLC25A29, SLC25A32, SLC25A36, SLC25A37, SLC25A38, SLC25A39, SLC25A4, SLC25A40, SLC25A44, SLC25A45, SLC25A46, SLC25A51, SLC26A11, SLC26A2, SLC26A4,
SLC26A6, SLC27A4, SLC27A5, SLC29A3, SLC2A1, SLC2A13, SLC2A4, SLC2A5, SLC2A9, SLC30A1, SLC30A5, SLC30A6, SLC30A7, SLC30A9, SLC31A1, SLC33A1, SLC33A2, SLC35A3, SLC35A4, SLC35A5, SLC35B1, SLC35B2, SLC35B3, SLC35D1, SLC35E1,
SLC35E2A, SLC35E2B, SLC35E3, SLC35E4, SLC35F1, SLC35F2, SLC35F3, SLC35F5, SLC35H1, SLC36A1, SLC36A3, SLC36A4, SLC37A2, SLC37A3, SLC38A1, SLC38A10, SLC38A2, SLC38A6, SLC39A11, SLC39A13, SLC39A3, SLC39A6, SLC39A8, SLC39A9, SLC3A2,
SLC41A2, SLC43A3, SLC44A1, SLC46A3, SLC48A1, SLC49A4, SLC4A1AP, SLC4A4, SLC4A8, SLC51A, SLC51B, SLC52A2, SLC5A3, SLC5A5, SLC60A1, SLC60A2, SLC66A2, SLC66A3, SLC67A1, SLC67A2, SLC6A16, SLC6A20, SLC6A6, SLC71A1, SLC75A1,
SLC7A1, SLC7A11, SLC7A4, SLC7A5, SLC7A6, SLC7A7, SLC9A1, SLC9A4, SLC9A5, SLC9A6, SLC9A7, SLC9A8, SLC9A9, SLC9B1, SLC9C2, SLCO2B1, SLCO3A1, SLCO4A1, SLF1, SLF2, SLFN11, SLFN12, SLFN12L, SLFN13, SLFN5,
SLK, SLMAP, SLPI, SLX9, SMAD1, SMAD2, SMAD3, SMAD4, SMAD5, SMAP2, SMARCA2, SMARCAD1, SMARCAL1, SMARCC1, SMARCC2, SMARCD1, SMARCD2, SMC1A, SMC3, SMC5, SMC6, SMCHD1, SMCO4, SMDT1, SMG1,
SMG5, SMG6, SMG7, SMG8, SMG9, SMIM12, SMIM13, SMIM14, SMIM15, SMIM26, SMIM29, SMIM36, SMIM7, SMIM8, SMNDC1, SMPD1, SMPD4, SMR3A, SMS, SMTN, SMYD3, SMYD5, SNAP23, SNAP29, SNAP47,
SNAPC4, SNAPC5, SNCAIP, SND1, SNRK, SNRNP200, SNRNP27, SNRNP70, SNRPA, SNRPA1, SNRPB, SNRPB2, SNRPD1, SNRPD2, SNRPD3, SNRPE, SNTB2, SNU13, SNW1, SNX1, SNX11, SNX12, SNX13, SNX15, SNX16,
SNX17, SNX18, SNX19, SNX20, SNX21, SNX25, SNX27, SNX3, SNX30, SNX5, SNX8, SOCS1, SOCS2, SOCS3, SOCS4, SOCS5, SOCS7, SOD1, SOD2, SORBS1, SORBS3, SORCS2, SORL1, SOS1, SOS2,
SOST, SOWAHD, SOX6, SOX7, SP1, SP100, SP110, SP140, SP140L, SP3, SP4, SP6, SP7, SPACA3, SPACA5, SPACA9, SPAG1, SPAG4, SPAG5, SPAG7, SPAG8, SPAG9, SPART, SPATA12, SPATA17,
SPATA2, SPATA20, SPATA4, SPATA6L, SPATC1, SPATC1L, SPECC1, SPECC1L, SPEN, SPESP1, SPG11, SPG21, SPG7, SPHK1, SPHK2, SPICE1, SPIDR, SPIN1, SPIN3, SPINT2, SPIRE1, SPIRE2, SPMIP4, SPN, SPNS1,
SPNS2, SPOCD1, SPOCK1, SPOCK3, SPOP, SPP1, SPPL2A, SPRED1, SPRED2, SPRR2A, SPRY1, SPRYD4, SPRYD7, SPSB2, SPTAN1, SPTBN4, SPTBN5, SPTY2D1, SQLE, SQOR, SQSTM1, SRBD1, SRC, SRCIN1, SRD5A1,
SRD5A3, SREBF1, SREBF2, SREK1, SREK1IP1, SRFBP1, SRGAP1, SRGAP3, SRGN, SRI, SRP19, SRP68, SRP72, SRP9, SRPK1, SRPK2, SRPRA, SRPX2, SRR, SRRD, SRRM2, SRRM3, SRRT, SRSF1, SRSF10,
SRSF11, SRSF2, SRSF3, SRSF4, SRSF6, SRSF7, SRSF9, SRXN1, SS18, SS18L1, SS18L2, SSB, SSBP1, SSBP2, SSH2, SSNA1, SSR1, SSR3, SSRP1, SSU72, SSUH2, ST13, ST3GAL1, ST3GAL2, ST3GAL5,
ST3GAL6, ST6GALNAC2, ST6GALNAC6, ST7, ST7L, ST8SIA1, ST8SIA4, ST8SIA6, STAG1, STAG2, STAG3, STAM, STAM2, STAMBP, STAP1, STAR, STARD10, STARD13, STARD3, STARD3NL, STARD4, STAT1, STAT2, STAT3, STAT4,
STAT5A, STAT6, STAU2, STEAP1, STEAP1B, STEEP1, STIM1, STIM2, STIMATE, STK10, STK17A, STK17B, STK26, STK3, STK33, STK35, STK38L, STK4, STK40, STKLD1, STMN1, STMN3, STOML1, STOML2, STPG1,
STRA6, STRADA, STRADB, STRAP, STRIP1, STRN, STRN3, STRN4, STT3A, STT3B, STUM, STX10, STX11, STX12, STX16, STX16-NPEPL1, STX18, STX1A, STX3, STX4, STX5, STX6, STXBP3, STXBP4, STXBP5,
STYK1, STYX, STYXL1, SUB1, SUCLA2, SUCLG1, SUCLG2, SUCNR1, SUDS3, SUFU, SUGCT, SUGP2, SUGT1, SULF1, SULF2, SULT1C4, SULT1E1, SULT2B1, SUMF1, SUMF2, SUMO1, SUMO2, SUN1, SUN2, SUPT16H,
SUPT4H1, SUPT5H, SUPT6H, SUPT7L, SURF1, SURF2, SUSD3, SVBP, SVIL, SVIP, SWAP70, SWT1, SYAP1, SYCE2, SYCE3, SYCP2, SYCP2L, SYF2, SYK, SYMPK, SYN1, SYN3, SYNCRIP, SYNE1, SYNE2,
SYNGAP1, SYNGR1, SYNGR2, SYNGR3, SYNM, SYNPO2, SYNRG, SYPL1, SYT1, SYT11, SYT14, SYT17, SYT5, SYT7, SYT8, SYTL1, SYTL3, SYVN1, SZT2, TAB1, TAB2, TAB3, TAC1, TACC1, TACC2,
TACC3, TACO1, TACR1, TACR2, TACSTD2, TADA1, TADA3, TAF1, TAF10, TAF11, TAF12, TAF13, TAF15, TAF1A, TAF1B, TAF1C, TAF1D, TAF3, TAF4, TAF5, TAF5L, TAF6L, TAF7, TAF8, TAF9,
TAFA2, TAGAP, TAGLN2, TAMALIN, TAMM41, TANGO2, TANK, TAOK1, TAOK3, TAP1, TAP2, TAPBPL, TARBP1, TARDBP, TARS1, TARS2, TAS1R1, TAS2R14, TAS2R30, TASL, TASOR2, TATDN1, TATDN3, TBC1D1, TBC1D10A,
TBC1D10C, TBC1D14, TBC1D15, TBC1D17, TBC1D19, TBC1D22A, TBC1D23, TBC1D25, TBC1D2B, TBC1D32, TBC1D4, TBC1D5, TBC1D7, TBC1D8, TBCA, TBCC, TBCCD1, TBCD, TBCE, TBCEL, TBCK, TBK1, TBKBP1, TBL1X, TBL1XR1,
TBL2, TBL3, TBP, TBPL1, TBX1, TBX10, TBX6, TBXAS1, TCAF2C, TCAIM, TCEA1, TCEAL1, TCEANC, TCF12, TCF24, TCF25, TCF3, TCF4, TCF7, TCF7L2, TCOF1, TCP11, TCP11L1, TCP11L2, TCTA,
TCTN1, TCTN3, TDP1, TDP2, TDRD12, TDRD3, TDRD7, TDRD9, TEAD1, TEC, TECPR2, TECR, TEDC1, TEF, TEFM, TEKT4, TEKT5, TENT2, TENT4A, TENT4B, TENT5A, TEPSIN, TERF1, TERF2IP, TESC,
TESK1, TESPA1, TET2, TET3, TEX14, TEX19, TEX22, TEX261, TEX46, TEX48, TFAM, TFAP4, TFB1M, TFB2M, TFCP2, TFDP2, TFEB, TFF1, TFPI2, TFPT, TFR2, TFRC, TG, TGFB1, TGFB3,
TGFBR1, TGFBR2, TGFBRAP1, TGIF1, TGM2, TGM5, TGM6, TGM7, TGS1, THADA, THAP1, THAP10, THAP11, THAP2, THAP3, THAP4, THAP8, THAP9, THBS1, THBS4, THEM4, THEM6, THG1L, THOC1, THOC5,
THOC6, THOP1, THRA, THSD4, THUMPD1, THUMPD3, TIA1, TIAL1, TIAM1, TICAM1, TICAM2, TIFA, TIGAR, TIGD1, TIGD2, TIGD4, TIGD5, TIGD6, TIGIT, TIMCC, TIMM17A, TIMM17B, TIMM21, TIMM22, TIMM23B,
TIMM29, TIMM44, TIMM50, TIMMDC1, TIMP1, TINCR, TINF2, TIPARP, TIPE1, TIPE2, TIPIN, TIPRL, TJAP1, TJP1, TJP2, TJP3, TK1, TK2, TKTL2, TLCD1, TLCD3B, TLDC2, TLE3, TLE6, TLK1,
TLK2, TLL2, TLN1, TLN2, TLNRD1, TLR1, TLR10, TLR3, TLR5, TLR6, TLR7, TM2D1, TM2D2, TM2D3, TM7SF2, TM7SF3, TM9SF1, TM9SF2, TM9SF3, TM9SF4, TMA16, TMBIM1, TMBIM4, TMBIM6, TMC4,
TMC6, TMC8, TMCC2, TMCO4, TMCO6, TMED1, TMED7, TMEM100, TMEM101, TMEM102, TMEM106A, TMEM106B, TMEM106C, TMEM114, TMEM116, TMEM117, TMEM120B, TMEM121, TMEM123, TMEM126A, TMEM127, TMEM128, TMEM129, TMEM130, TMEM131,
TMEM132A, TMEM134, TMEM138, TMEM140, TMEM144, TMEM14B, TMEM151B, TMEM154, TMEM156, TMEM161A, TMEM161B, TMEM165, TMEM167B, TMEM170A, TMEM179B, TMEM18, TMEM183A, TMEM186, TMEM187, TMEM192, TMEM198, TMEM201, TMEM203, TMEM205, TMEM208,
TMEM209, TMEM217, TMEM219, TMEM221, TMEM222, TMEM223, TMEM229B, TMEM230, TMEM231, TMEM234, TMEM237, TMEM238, TMEM242, TMEM243, TMEM244, TMEM247, TMEM248, TMEM250, TMEM254, TMEM259, TMEM260, TMEM266, TMEM268, TMEM271, TMEM272,
TMEM273, TMEM37, TMEM39A, TMEM40, TMEM41A, TMEM41B, TMEM42, TMEM43, TMEM44, TMEM53, TMEM60, TMEM62, TMEM63A, TMEM63B, TMEM65, TMEM68, TMEM69, TMEM70, TMEM79, TMEM82, TMEM86A, TMEM87A, TMEM8B, TMEM9, TMEM91,
TMEM92, TMEM95, TMEM97, TMOD1, TMOD4, TMPO, TMPPE, TMPRSS13, TMPRSS6, TMSB10, TMSB15A, TMSB15B, TMSB4X, TMT1A, TMT1B, TMTC2, TMTC3, TMTC4, TMX3, TMX4, TNC, TNF, TNFAIP1, TNFAIP2, TNFAIP3,
TNFAIP8, TNFRSF10A, TNFRSF10B, TNFRSF10C, TNFRSF11A, TNFRSF13B, TNFRSF14, TNFRSF17, TNFRSF18, TNFRSF19, TNFRSF21, TNFRSF8, TNFRSF9, TNFSF10, TNFSF11, TNFSF13B, TNFSF14, TNFSF15, TNFSF4, TNFSF8, TNFSF9, TNIK, TNIP1, TNIP2, TNIP3,
TNK2, TNKS, TNKS2, TNNC1, TNNI3K, TNNT2, TNPO1, TNPO2, TNPO3, TNRC6B, TNRC6C, TNS2, TNS4, TOB1, TOB2, TOE1, TOGARAM1, TOM1L2, TOMM20, TOMM20L, TOMM22, TOMM40, TOMM5, TOMM6, TOMM7,
TOP2B, TOP3B, TOP6BL, TOPBP1, TOPORS, TOR1A, TOR1AIP1, TOR1AIP2, TOR2A, TOR3A, TOR4A, TOX, TOX3, TOX4, TP53, TP53BP1, TP53BP2, TP53I11, TP53INP2, TP53RK, TP53TG5, TP63, TPBG, TPCN2, TPD52,
TPD52L1, TPD52L2, TPGS1, TPH2, TPI1, TPK1, TPM1, TPM3, TPM4, TPMT, TPP1, TPP2, TPR, TPRA1, TPRG1, TPRKB, TPRN, TPRX1, TPST1, TPT1, TRA2A, TRA2B, TRABD, TRABD2A, TRABD2B,
TRAC, TRADD, TRAF2, TRAF3, TRAF3IP2, TRAF3IP3, TRAF4, TRAF6, TRAFD1, TRAJ10, TRAJ11, TRAJ12, TRAJ19, TRAJ20, TRAJ21, TRAJ25, TRAJ26, TRAJ27, TRAJ28, TRAJ31, TRAJ32, TRAJ33, TRAJ34, TRAJ35, TRAJ37,
TRAJ38, TRAJ39, TRAJ44, TRAJ45, TRAJ46, TRAJ47, TRAJ48, TRAJ49, TRAJ50, TRAJ59, TRAJ6, TRAJ61, TRAJ7, TRAJ9, TRAK1, TRAK2, TRAM1, TRAM2, TRAP1, TRAPPC1, TRAPPC12, TRAPPC13, TRAPPC14, TRAPPC2, TRAPPC2B,
TRAPPC2L, TRAPPC3, TRAPPC5, TRAPPC6A, TRAPPC6B, TRAPPC9, TRAV26-2, TRAV40, TRAV41, TRAV5, TRAV8-2, TRAV8-3, TRBC2, TRBV14, TRBV20-1, TRBV28, TRBV6-7, TRBV7-3, TRDJ1, TRDMT1, TRDV3, TREM1, TREML1, TRERF1, TREX1,
TREX2, TRGV1, TRGV2, TRGV5, TRGV9, TRIAP1, TRIB1, TRIB2, TRIB3, TRIM13, TRIM2, TRIM22, TRIM23, TRIM24, TRIM25, TRIM26, TRIM28, TRIM29, TRIM31, TRIM34, TRIM35, TRIM37, TRIM38, TRIM39, TRIM41,
TRIM44, TRIM46, TRIM52, TRIM65, TRIM66, TRIM69, TRIM7, TRIO, TRIP10, TRIP11, TRIP13, TRIP4, TRIP6, TRIQK, TRIR, TRMT1, TRMT10B, TRMT10C, TRMT112, TRMT13, TRMT1L, TRMT2A, TRMT44, TRMT5, TRMT6,
TRMT61A, TRMT61B, TRMU, TRNAU1AP, TRNT1, TRPC4AP, TRPM1, TRPV2, TRPV3, TRUB1, TRUB2, TSACC, TSC1, TSC22D1, TSC22D4, TSEN15, TSEN2, TSEN34, TSEN54, TSFM, TSGA10, TSHR, TSHZ1, TSLIG1, TSLIG2,
TSLIG3B, TSLIG3C, TSN, TSNAX, TSNAX-DISC1, TSPAN1, TSPAN10, TSPAN12, TSPAN17, TSPAN18, TSPAN3, TSPAN31, TSPAN4, TSPO2, TSPOAP1, TSR1, TSR3, TSSC4, TSSK3, TSSK6, TST, TSTD1, TSTD2, TSTD3P, TTBK1,
TTC1, TTC12, TTC13, TTC14, TTC16, TTC21A, TTC21B, TTC22, TTC23, TTC3, TTC32, TTC33, TTC39A, TTC39C, TTC4, TTC5, TTC7B, TTC9, TTF2, TTI1, TTI2, TTL, TTLL1, TTLL12, TTLL4,
TTLL7, TTN, TTYH2, TTYH3, TUBA1A, TUBA1B, TUBA1C, TUBA4A, TUBA8, TUBB2A, TUBE1, TUBGCP2, TUBGCP3, TUBGCP4, TUBGCP5, TUBGCP6, TULP4, TUT1, TUT7, TVP23A, TVP23B, TWNK, TWSG1, TXLNA, TXLNB,
TXN, TXNDC11, TXNDC12, TXNDC15, TXNDC16, TXNDC5, TXNDC9, TXNIP, TXNL1, TXNL4A, TXNRD1, TXNRD2, TYK2, TYMP, TYMS, TYROBP, TYSND1, TYW1, TYW2, TYW3, TZMP1, U2AF1L4, U2AF2, U2SURP, UAP1,
UBA1, UBA2, UBA3, UBA5, UBA6, UBAC2, UBALD1, UBALD2, UBAP1, UBAP1L, UBAP2, UBASH3A, UBASH3B, UBB, UBC, UBE2A, UBE2B, UBE2D2, UBE2D3, UBE2E1, UBE2E2, UBE2E3, UBE2F, UBE2F-SCLY, UBE2G1,
UBE2H, UBE2J1, UBE2J2, UBE2L5, UBE2L6, UBE2O, UBE2Q1, UBE2Q2, UBE2R2, UBE2S, UBE2V1, UBE2W, UBE2Z, UBE3A, UBE3C, UBE3D, UBE4A, UBE4B, UBFD1, UBIAD1, UBL5, UBL7, UBN1, UBN2, UBOX5,
UBQLN1, UBQLN4, UBR1, UBR2, UBR3, UBR4, UBTD1, UBTF, UBXN11, UBXN2A, UBXN2B, UBXN4, UBXN6, UBXN8, UCHL1, UCHL3, UCHL5, UCKL1, UCN, UCN2, UCP2, UFD1, UFL1, UFM1, UFSP2,
UGCG, UGGT1, UGP2, UGT2A3, UHRF2, UIMC1, ULBP1, ULK4, UMAD1, UMODL1, UMPS, UNC119, UNC13D, UNC45A, UNC50, UNC5C, UNC5CL, UNC79, UNC80, UNK, UNKL, UPF1, UPF2, UPK3BL1, UPP1,
UPP2, UPRT, UQCC1, UQCC2, UQCC4, UQCC5, UQCC6, UQCR11, UQCRC2, UQCRH, UQCRQ, URB2, URGCP, URM1, UROS, USB1, USE1, USF1, USF2, USH1G, USHBP1, USO1, USP1, USP10, USP11,
USP12, USP13, USP14, USP15, USP16, USP2, USP22, USP24, USP28, USP3, USP30, USP31, USP32, USP33, USP34, USP35, USP36, USP37, USP38, USP4, USP42, USP48, USP49, USP53, USP54,
USP6NL, USP7, USP9X, USPL1, UST, UTP11, UTP14A, UTP15, UTP18, UTP23, UTP25, UTP3, UTP4, UTP6, UTRN, UTS2B, UTS2R, UVRAG, UXS1, VAMP1, VAMP4, VAMP5, VAPA, VARS1, VARS2,
VASP, VAV1, VAV2, VAV3, VBP1, VCAM1, VCF1, VCF2, VCL, VCP, VCPIP1, VCPKMT, VDAC2, VDAC3, VDR, VEGFA, VEZF1, VEZT, VGLL2, VGLL4, VIM, VIPAS39, VKORC1, VLDLR, VMAC,
VMP1, VNN2, VOPP1, VPS11, VPS13A, VPS13B, VPS13C, VPS13D, VPS16, VPS18, VPS25, VPS26C, VPS28, VPS29, VPS33A, VPS33B, VPS35, VPS35L, VPS36, VPS37B, VPS37C, VPS37D, VPS39, VPS41, VPS45,
VPS4A, VPS4B, VPS50, VPS51, VPS52, VPS53, VPS54, VPS9D1, VRK1, VRK2, VSIG1, VSIG10, VSIR, VSNL1, VSTM2L, VSTM4, VTA1, VTI1A, VTI1B, VWA5A, VWA7, VWA8, VWC2, VWCE, WAC,
WARS1, WASF2, WASHC2A, WASHC2C, WASHC5, WASL, WBP1, WBP11, WBP2, WBP4, WDFY1, WDFY2, WDFY4, WDHD1, WDR1, WDR11, WDR12, WDR18, WDR19, WDR20, WDR24, WDR25, WDR27, WDR3, WDR31,
WDR36, WDR37, WDR38, WDR4, WDR41, WDR43, WDR44, WDR45, WDR47, WDR48, WDR53, WDR55, WDR59, WDR5B, WDR6, WDR7, WDR70, WDR73, WDR74, WDR75, WDR81, WDR82, WDR83, WDR83OS, WDR87,
WDR90, WDR91, WFDC13, WFDC3, WHR1, WIPF1, WIPF2, WIPI1, WIZ, WNK1, WNT1, WNT10A, WNT2B, WRAP53, WRAP73, WRNIP1, WSB1, WSB2, WSCD1, WT1, WTAP, WWOX, WWTR1, XBP1, XDH,
XIRP1, XKR9, XKRX, XPA, XPC, XPNPEP1, XPNPEP2, XPNPEP3, XPO1, XPO5, XPO6, XPOT, XPR1, XRCC1, XRCC2, XRCC4, XRCC5, XRCC6, XRN1, XRN2, XTBD1, XXYLT1, XYLB, XYLT1, YAE1,
YAF2, YARS1, YARS2, YBEY, YBX1, YDJC, YES1, YIF1A, YIPF1, YIPF2, YIPF3, YIPF6, YIPF7, YJU2, YJU2B, YKT6, YME1L1, YPEL1, YPEL4, YPEL5, YTHDC1, YTHDC2, YTHDF1, YTHDF2, YTHDF3,
YWHAB, YWHAE, YWHAG, YWHAH, YWHAQ, YWHAZ, YY1, YY1AP1, ZACN, ZAR1L, ZBBX, ZBED11, ZBED3, ZBED4, ZBED5, ZBED6, ZBED8L, ZBP1, ZBTB10, ZBTB11, ZBTB12, ZBTB14, ZBTB18, ZBTB2, ZBTB20,
ZBTB21, ZBTB22, ZBTB24, ZBTB25, ZBTB26, ZBTB3, ZBTB32, ZBTB33, ZBTB34, ZBTB35, ZBTB37, ZBTB38, ZBTB39, ZBTB4, ZBTB40, ZBTB41, ZBTB43, ZBTB44, ZBTB45, ZBTB47, ZBTB5, ZBTB6, ZBTB7B, ZC2HC1A, ZC2HC1C,
ZC3H10, ZC3H11A, ZC3H12A, ZC3H12C, ZC3H12D, ZC3H13, ZC3H15, ZC3H18, ZC3H4, ZC3H6, ZC3H7A, ZC3H7B, ZC3HAV1, ZC3HC1, ZCCHC2, ZCCHC4, ZCCHC7, ZCCHC8, ZCCHC9, ZCRB1, ZCWPW1, ZDHHC14, ZDHHC16, ZDHHC2, ZDHHC21,
ZDHHC23, ZDHHC4, ZDHHC5, ZDHHC6, ZDHHC7, ZDHHC8, ZDHHC9, ZEB1, ZEB2, ZFAND2A, ZFAND2B, ZFAND3, ZFAND4, ZFAND5, ZFAT, ZFHX2, ZFP1, ZFP14, ZFP36, ZFP36L1, ZFP36L2, ZFP62, ZFP69B, ZFP91, ZFP91-CNTF,
ZFPL1, ZFPM2, ZFR, ZFX, ZFYVE16, ZFYVE19, ZFYVE26, ZFYVE27, ZFYVE9, ZG16B, ZGPAT, ZGRF1, ZHX2, ZKSCAN1, ZKSCAN2, ZKSCAN3, ZKSCAN4, ZKSCAN8, ZMAT1, ZMIZ1, ZMPSTE24, ZMYM1, ZMYM5, ZMYM6, ZMYND10,
ZMYND12, ZMYND19, ZMYND8, ZNF10, ZNF100, ZNF101, ZNF106, ZNF117, ZNF121, ZNF133, ZNF140, ZNF141, ZNF142, ZNF146, ZNF148, ZNF160, ZNF165, ZNF169, ZNF17, ZNF174, ZNF175, ZNF18, ZNF180, ZNF181, ZNF182,
ZNF184, ZNF185, ZNF189, ZNF19, ZNF195, ZNF197, ZNF202, ZNF207, ZNF212, ZNF213, ZNF217, ZNF219, ZNF222, ZNF227, ZNF230, ZNF233, ZNF235, ZNF236, ZNF239, ZNF248, ZNF25, ZNF250, ZNF253, ZNF256, ZNF26,
ZNF260, ZNF263, ZNF266, ZNF268, ZNF276, ZNF280A, ZNF280B, ZNF280C, ZNF286A, ZNF3, ZNF302, ZNF304, ZNF319, ZNF326, ZNF331, ZNF335, ZNF337, ZNF33A, ZNF33B, ZNF34, ZNF341, ZNF343, ZNF345, ZNF350, ZNF354A,
ZNF354B, ZNF365, ZNF366, ZNF37A, ZNF383, ZNF385A, ZNF385C, ZNF391, ZNF397, ZNF398, ZNF408, ZNF410, ZNF414, ZNF416, ZNF417, ZNF419, ZNF425, ZNF426, ZNF43, ZNF432, ZNF433, ZNF44, ZNF442, ZNF443, ZNF449,
ZNF45, ZNF451, ZNF460, ZNF461, ZNF473, ZNF48, ZNF485, ZNF487, ZNF490, ZNF491, ZNF497, ZNF500, ZNF501, ZNF506, ZNF510, ZNF511, ZNF511-PRAP1, ZNF513, ZNF516, ZNF517, ZNF518A, ZNF524, ZNF527, ZNF530, ZNF543,
ZNF547, ZNF548, ZNF550, ZNF552, ZNF554, ZNF561, ZNF562, ZNF564, ZNF566, ZNF568, ZNF569, ZNF57, ZNF570, ZNF575, ZNF580, ZNF581, ZNF583, ZNF584, ZNF586, ZNF587B, ZNF592, ZNF593, ZNF594, ZNF597, ZNF599,
ZNF605, ZNF609, ZNF610, ZNF613, ZNF614, ZNF616, ZNF621, ZNF622, ZNF623, ZNF625, ZNF625-ZNF20, ZNF627, ZNF638, ZNF639, ZNF644, ZNF646, ZNF654, ZNF655, ZNF660, ZNF662, ZNF664, ZNF668, ZNF671, ZNF672, ZNF674,
ZNF675, ZNF678, ZNF687, ZNF688, ZNF689, ZNF69, ZNF691, ZNF700, ZNF701, ZNF706, ZNF708, ZNF709, ZNF721, ZNF740, ZNF746, ZNF75D, ZNF76, ZNF761, ZNF763, ZNF764, ZNF768, ZNF770, ZNF775, ZNF783, ZNF784,
ZNF785, ZNF786, ZNF787, ZNF790, ZNF791, ZNF799, ZNF8, ZNF800, ZNF808, ZNF814, ZNF821, ZNF823, ZNF827, ZNF829, ZNF830, ZNF837, ZNF839, ZNF84, ZNF843, ZNF845, ZNF862, ZNF875, ZNF880, ZNF891, ZNF91,
ZNF92, ZNFX1, ZNHIT1, ZNHIT2, ZNHIT3, ZNRD2, ZNRF1, ZNRF2, ZP3, ZPBP, ZPBP2, ZRANB2, ZRANB3, ZSCAN12, ZSCAN2, ZSCAN23, ZSCAN25, ZSCAN32, ZSCAN5A, ZSCAN9, ZSWIM1, ZSWIM3, ZSWIM5, ZSWIM6, ZSWIM7,
ZW10, ZWILCH, ZXDC, ZYG11A, ZYX, ZZEF1, ZZZ3

Transcription factor: BATF (basic leucine zipper ATF-like transcription factor)
